Organism: Canis lupus familiaris
Source: Gene Ontology annotations
Aspect: biological process
Evidence codes: IEA electronic annotation

Genes annotated directly (3):
- CRB2 (crumbs cell polarity complex component 2): involved in, IEA
- NHERF1 (NHERF family PDZ scaffold protein 1): involved in, IEA
- WDR1 (WD repeat domain 1): involved in, IEA

GO term: maintenance of epithelial cell apical/basal polarity
The maintenance of the apicobasal polarity of an epithelial cell.
Identifier: GO:0045199
Parent terms: is a maintenance of apical/basal cell polarity; is a establishment or maintenance of epithelial cell apical/basal polarity
